TMK-1
Homo sapiens, Harmonizome dataset Sanger Dependency Map Cancer Cell Line Proteomics

cell line derived from Gastric Carcinoma Unknown (Cell Model Passports, SIDM00040)

Link: https://cellmodelpassports.sanger.ac.uk/passports/SIDM00040
Set type: cell line
Association: gene-cell line associations by differential expression of genes across cell lines
Measurement: protein expression by mass spectrometry

Higher abundance (98):
AIMP2, AKR1C2, AKR1D1, AKT1S1, ASPSCR1, ASS1, BCCIP, CDC123, CDK12, CHMP1B, COA6, CPS1, CTH, CUL2, DNAH6, ENO2, FBXO2, FKBP2, FLAD1, FLYWCH2, FNDC3B, FOCAD, FTH1, FURIN, FXYD3,
G6PD, GALK2, GCLC, GCLM, GEMIN2, GEMIN8, GGPS1, GLRX, GNE, GNPNAT1, GPC6, GPI, GSKIP, GSTZ1, HTRA1, IDI1, INTS4, IRS4, ITPA, LARP4B, LIN9, LOC105371474, LOC442389, LYPLAL1, MAP7,
MED14, MSRA, MTPAP, NAMPT, NAPG, NME2P1, NQO1, NSRP1, NUDT5, PDCD2L, PDCD4, PGD, PGM1, PHF3, PLA2G4A, POLR1B, POMP, PPP4R1, PRRC1, PSMG1, RBM7, REXO2, RFC2, RNPEP, RPS11,
RPS27, RREB1, S100A4, SAMHD1, SEC13, SF3B2, SHTN1, SIL1, SKP1, SPANXB1, SRI, SRP72, SRXN1, TACC2, TAS2R13, TKTL2, TSC22D1, TSPAN13, TXN, TYMP, UBAP1, UGDH, USP9X

Lower abundance (97):
GRHL2, EPHX2, PHF14, PRKACA, LMNB2, RRP1, FCF1, GRM5, GLYR1, ZNF428, PSMB9, SGCD, ANO10, PDZD11, GPHN, DARS2, SIGMAR1, TMEM109, TGOLN2, COL1A1, MRPL18, HNRNPH3, ME2, CPSF1, TCN1,
RNF25, RALYL, MCAT, MBD1, ALDH1B1, TCHHL1, ADD1, AFF2, CNNM3, COMMD5, LAS1L, PKN1, ATAD2, RDH14, RAB1C, MT-CO2, MOCS2, MRPS33, SFPQ, MED22, MAGED1, ASB7, ASCC3, TLK2, RALY,
MRPL46, TOP2B, TTC33, C5orf15, ZBTB18, SUN1, POSTN, MOCS1, CHCHD3, OSBPL8, RABEP1, RBMX, MTO1, MAPRE3, EMC6, MAD2L1, CTDSPL2, BUB1B, UNC13D, ZCCHC3, PARP14, WDR91, KNTC1, SAP18, LMNB1,
B3GAT3, HNRNPAB, SMARCA5, KIF20B, SLC6A16, RMDN1, BCKDHB, UCP1, LOC105371061, LPCAT4, LAMC1, PDS5B, WAPL, PREB, POLR2L, COX7A2, ZNF800, ISG15, DEF6, TIMM17B, SFXN1, USP11
